TMEM138
Homo sapiens, miEAA, NPInter precursor

microRNAs (5):
- hsa-mir-196a-2
- hsa-mir-107
- hsa-mir-98
- hsa-mir-6838
- hsa-mir-6807
